daf-16 (Forkhead box protein O) (part 4 of 4)
Caenorhabditis elegans, GTRD 18.06

Method: at least one ChIP-seq meta-cluster of the factor in the promoter, -1000 to +100 bp from the transcription start site

Bound genes, continued:
smn-1, smo-1, smp-1, smp-2, smr-1, sms-1, sms-2, sms-3, sms-5, smu-1, smu-2, smy-1, smy-2, smy-3, sna-2, sna-3, snap-1, snb-1, snf-1, snf-10, snf-11, snpc-3.4, snr-1, snr-3, snr-4,
snr-6, snr-7, snrp-3, snrp-40.1, snt-1, snt-2, snt-3, snt-4, snu-13, snu-66, snx-1, snx-13, snx-17, snx-3, snx-6, soc-2, soc-3, sod-1, sod-2, sod-3, sod-4, sod-5, sol-1, somi-1, sop-2,
sop-3, sor-3, sorf-1, spas-1, spat-1, spat-2, spat-3, spc-1, spcs-2, spd-2, spds-1, spe-17, spe-39, spe-46, spe-48, spe-54, spe-6, spe-9, spg-20, spgt-1, sph-1, sphk-1, sphr-1, spi-4, spig-12,
spig-18, spin-4, spk-1, spl-1, spn-4, spo-11, spot-1, spp-1, spp-10, spp-13, spp-14, spp-15, spp-16, spp-18, spp-22, spp-25, spp-26, spp-29, spp-3, spp-30, spp-4, spp-5, spp-8, spr-1, spr-2,
spr-3, spr-4, spsb-1, spt-16, sptf-2, sptl-2, sptl-3, sqd-1, sql-1, sqrd-1, sqst-1, sqst-3, sqst-4, sqst-5, sqv-1, sqv-3, sqv-4, sqv-5, sqv-6, sqv-8, srb-8, srbc-5, srd-26, srd-35, srd-44,
srd-6, srdf-2.2, srdh-1, sre-23, sre-48, srg-19, srg-20, srgp-1, srh-13, srh-152, srh-16, srh-166, srh-17, srh-191, srh-2, srh-23, srh-237, srh-269, srh-35, srh-70, srh-74, srh-76, srh-83, srh-89, sri-19,
sri-38, sri-39, sri-5, srj-29, srj-49, srlf-36, srlf-7, srm-3, srp-6, srp-7, srpa-68, srpr-1.1, srpr-1.2, srpr-2.1, srpr-2.2, srr-10, srr-2, srr-4, srr-6, srrt-1, srsx-25, srt-22, sru-40, srv-1, srv-7,
srw-47, srw-54, srw-70, srw-82, srw-86, srx-125, srx-89, srz-27, srz-40, srz-62, srz-84, srz-88, srz-97, srz-98, ssb-1, ssup-72, sta-1, sta-2, stam-1, stau-1, stc-1, stdh-1, stl-1, stn-1, stn-2,
sto-4, str-101, str-12, str-176, str-249, str-7, strl-1, strm-1, suca-1, sucl-1, sucl-2, suco-1, suf-1, sul-3, sulp-7, sulp-8, sumv-1, suox-1, sup-1, sup-10, sup-21, sup-24, sup-26, sup-28, sup-35,
sup-36, sup-37, sup-39, sup-5, sup-6, sup-7, sup-9, supr-1, sur-2, sur-5, svct-1, svh-5, swp-1, sws-1, swsn-2.2, swsn-3, swsn-4, swsn-6, swsn-7, swsn-9, swt-1, swt-3, swt-4, syd-2, syd-9,
syf-2, syf-3, sym-2, sym-3, sym-4, symk-1, syp-2, syp-3, syp-4, syp-6, sys-1, syx-16, syx-2, syx-3, syx-4, syx-5, szy-20, T01A4.5, T01A4.8, T01B10.10, T01B4.4, T01B4.7, T01B4.8, T01B4.t1, T01B4.t2,
T01B4.t4, T01B6.8, T01B6.9, T01C3.11, T01C3.13, T01C8.2, T01C8.9, T01D1.4, T01G1.2, T01G1.6, T01G1.7, T01G1.t2, T01H3.3, T01H3.6, T01H3.7, T01H3.8, T01H3.9, T01H8.6, T01H8.7, T02B11.8, T02D1.8, T02E1.2, T02E1.9, T02E9.5, T02G5.7,
T02G6.12, T02G6.t1, T02H6.11, T03A1.5, T03D3.5, T03E6.t1, T03F1.6, T03F6.3, T03F7.10, T03F7.11, T03F7.13, T03F7.14, T03F7.15, T03F7.5, T03F7.7, T03F7.8, T03G11.12, T03G11.18, T03G6.5, T03G6.6, T03G6.t1, T04A6.7, T04A8.17, T04A8.8, T04B8.5,
T04C10.7, T04C10.8, T04C12.11, T04C12.14, T04C12.15, T04C12.16, T04C12.18, T04C12.22, T04C12.24, T04C12.27, T04C12.29, T04C12.8, T04C4.3, T04C9.1, T04C9.10, T04C9.2, T04C9.7, T04D3.10, T04D3.5, T04D3.t1, T04D3.t2, T04D3.t3, T04D3.t4, T04F3.6, T04F8.2,
T04F8.3, T04F8.7, T04G9.9, T04H1.11, T05A12.3, T05A12.4, T05A12.7, T05A6.11, T05A6.13, T05A6.14, T05A6.15, T05A6.16, T05A6.18, T05A6.19, T05A7.6, T05A8.9, T05B11.10, T05B11.5, T05C1.7, T05C3.6, T05C7.3, T05E12.6, T05E12.8, T05E7.1, T05F1.11,
T05F1.13, T05G5.17, T05G5.5, T05H4.11, T05H4.15, T05H4.16, T05H4.3, T06C12.12, T06C12.16, T06D8.10, T06D8.11, T06D8.17, T06D8.9, T06E4.16, T06E8.2, T06E8.4, T06E8.6, T06F4.5, T06G6.8, T06H11.17, T06H11.18, T06H11.20, T06H11.t1, T06H11.t2, T07A9.12,
T07A9.15, T07D3.12, T07D3.4, T07D4.5, T07E3.3, T07E3.4, T07F10.3, T07F10.9, T07F12.1, T07F12.10, T07F12.8, T07F8.4, T07H6.t1, T07H6.t2, T08A9.15, T08A9.t1, T08B1.1, T08B2.13, T08B2.t1, T08B6.64, T08G11.9, T08G2.5, T08G5.11, T08G5.18, T08G5.3,
T09A12.6, T09A5.16, T09A5.17, T09A5.18, T09A5.20, T09A5.21, T09A5.4, T09B4.19, T09B4.2, T09B4.21, T09B4.3, T09B4.4, T09B4.5, T09B4.8, T09B4.t1, T09B4.t2, T09B9.4, T09E11.11, T09F3.2, T09F3.4, T09F3.6, T10B10.11, T10B10.14, T10B10.4, T10B10.t1,
T10B10.t2, T10B11.6, T10B5.13, T10B5.3, T10B5.4, T10B9.11, T10B9.12, T10C6.15, T10C6.6, T10E9.2, T10E9.8, T10G3.1, T11B7.6, T11F9.15, T11F9.24, T11G6.2, T11G6.3, T11G6.4, T11G6.5, T12A7.12, T12A7.6, T12B3.8, T12B5.16, T12B5.9, T12D8.5,
T12D8.9, T12E12.44, T12G3.11, T12G3.2, T12G3.4, T12G3.9, T13A10.1, T13C2.3, T13C5.6, T13F2.2, T13F2.6, T13H10.7, T13H10.9, T13H2.6, T13H2.8, T13H2.9, T13H5.1, T14B1.1, T14B4.13, T14B4.14, T14B4.15, T14B4.17, T14B4.8, T14F9.10, T14F9.12,
T14F9.13, T14F9.14, T14F9.16, T14F9.17, T14F9.18, T14F9.19, T14F9.2, T14F9.20, T14F9.22, T14F9.t1, T14G11.1, T14G8.2, T14G8.3, T14G8.5, T15B12.t1, T15B7.10, T16G1.18, T16G1.3, T16G1.5, T16G1.6, T16G1.7, T16G1.9, T16G12.1, T18D3.1, T18D3.14,
T18D3.6, T18D3.9, T18D3.t1, T18H9.9, T19A5.11, T19A5.12, T19A5.13, T19A5.8, T19A6.1, T19B4.8, T19C11.1, T19C11.3, T19C3.11, T19C3.4, T19C4.1, T19C4.11, T19C4.16, T19C4.17, T19C4.19, T19C4.24, T19C4.t1, T19C9.8, T19D12.2, T19D2.10, T19D2.11,
T19D2.5, T19D2.7, T19D7.11, T19D7.6, T19E7.22, T19E7.25, T19E7.26, T19E7.29, T19E7.6, T19F4.3, T19F4.7, T19F4.8, T19H12.2, T19H5.4, T19H5.6, T20B12.12, T20B12.3, T20B3.1, T20D4.11, T20D4.13, T20D4.15, T20D4.20, T20F10.2, T20F7.1, T20F7.3,
T20G5.16, T21B10.10, T21B10.11, T21B10.4, T21B10.8, T21B4.18, T21B4.19, T21B4.20, T21B4.t1, T21B6.11, T21B6.14, T21B6.15, T21B6.3, T21B6.6, T21C12.11, T21C12.9, T21D12.7, T21E3.2, T21F2.2, T21G5.10, T21G5.7, T21H3.1, T21H3.5, T21H3.6, T21H8.10,
T21H8.8, T22A3.11, T22A3.t1, T22B11.7, T22B11.8, T22B2.9, T22B7.12, T22B7.14, T22B7.16, T22B7.17, T22B7.7, T22B7.8, T22B7.9, T22C1.1, T22C1.11, T22C1.12, T22C1.14, T22C1.17, T22C8.6, T22D1.22, T22E5.10, T22E5.6, T22F3.t1, T22F3.t4, T22F7.t1,
T23B12.6, T23B5.3, T23D8.10, T23E1.5, T23E1.7, T23E7.2, T23E7.8, T23F1.8, T23F1.9, T23F1.t1, T23F1.t2, T23F11.10, T23F2.4, T23F2.5, T23F6.3, T23G11.1, T23G11.11, T23G11.12, T23G11.7, T23G4.127, T23G4.2, T23H2.3, T23H4.t1, T24A11.5, T24A11.7,
T24A11.8, T24A6.20, T24B8.10, T24B8.12, T24B8.17, T24B8.21, T24B8.22, T24B8.23, T24B8.3, T24B8.7, T24C12.3, T24C2.5, T24D3.2, T24D8.11, T24D8.14, T24D8.16, T24E12.13, T24F1.8, T24G10.2, T24H10.1, T24H10.11, T24H7.6, T25B2.2, T25B6.10, T25B6.t2,
T25B9.8, T25B9.9, T25C12.10, T25C12.5, T25C12.7, T25C12.8, T25C12.9, T25D1.4, T25D10.1, T25D10.4, T25D3.4, T25D3.6, T25D3.7, T25E12.14, T25E4.3, T25E4.t1, T25G12.15, T25G3.1, T26A5.10, T26A8.4, T26A8.6, T26C11.10, T26C11.4, T26C11.t1, T26C12.1,
T26C5.3, T26E3.13, T26F2.2, T26G10.1, T26H2.15, T26H5.10, T26H5.11, T26H5.14, T26H5.4, T26H5.8, T26H5.9, T27A1.8, T27A10.11, T27A10.6, T27A10.9, T27A3.12, T27A3.9, T27A8.8, T27B1.3, T27B1.t1, T27D1.4, T27E4.13, T27E4.14, T27E4.7, T27E9.2,
T27F2.5, T27F2.6, T27F6.8, T27F7.11, T27F7.8, T28A11.16, T28A11.2, T28B11.1, T28B11.10, T28B11.12, T28B11.13, T28B11.14, T28B11.15, T28B11.17, T28B11.18, T28B11.19, T28B11.21, T28B11.23, T28B11.3, T28B11.5, T28B11.6, T28B11.8, T28B11.9, T28B4.11, T28B4.14,
T28B4.t1, T28B8.1, T28B8.11, T28C12.10, T28C12.8, T28C12.t1, T28C6.10, T28C6.8, T28D6.10, T28D6.11, T28D6.12, T28D6.13, T28D6.15, T28D6.t1, T28D6.t2, T28D9.1, T28D9.11, T28D9.13, T28F2.1, T28F2.2, T28F2.t1, T28F3.8, T28F3.9, T28F4.1, T28F4.4,
T28F4.7, T28H10.2, taap-1, taf-10, taf-11.1, taf-11.3, taf-12, taf-3, taf-4, taf-5, taf-8, tag-10, tag-120, tag-123, tag-124, tag-131, tag-18, tag-196, tag-234, tag-243, tag-266, tag-267, tag-275, tag-278, tag-280,
tag-281, tag-294, tag-297, tag-30, tag-321, tag-322, tag-325, tag-340, tag-342, tag-343, tag-353, tag-51, tag-52, tag-65, tag-77, tag-96, tald-1, tam-1, tank-1, tap-1, tars-1, tasp-1, tat-1, tat-4, tatn-1,
tax-6, tba-2, tba-4, tba-7, tbb-1, tbb-2, tbb-4, tbb-6, tbc-1, tbc-11, tbc-13, tbc-14, tbc-20, tbc-3, tbc-6, tbc-9, tbg-1, tbx-2, tcer-1, tctn-1, tdo-2, tdpt-1, teg-1, ten-1, tent-5,
tep-1, test-1, tex-2, tfg-1, tftc-1, tgn-38, thk-1, thoc-1, thoc-3, thoc-5, thoc-7, thum-1, tiar-1, tif-1A, tig-2, tig-3, tim-1, timm-17B.1, timm-23, timp-1, tin-13, tin-9.1, tin-9.2, tipn-1, tir-1,
tkt-1, tlf-1, tli-1, tlk-1, tlp-1, tmbi-4, tmc-2, tmed-1, tmed-10, tmem-107, tmem-131, tmem-135, tmem-184, tmyb-1, tns-1, tnt-2, tnt-3, toca-1, toe-1, toe-2, tofu-1, tofu-5, toh-1, tom-1, tomm-20,
tomm-7, tomm-70, top-2, tos-1, tpa-1, tpan-1, tpp-2, tps-1, tps-2, tra-1, trak-1, tram-1, trap-1, trap-2, trap-3, trap-4, tre-1, tre-4, tres-1, trhr-1, trm-1, trm-2A, trmt-10C.2, trp-1, trpa-1,
trpl-2, trpl-5, trpp-10, trpp-9, trr-1, trx-3, trxr-1, try-10, try-3, try-5, tsn-1, tsp-10, tsp-13, tsp-2, tsp-21, tsp-6, tsp-8, tsp-9, tspo-1, tsr-2, ttc-17, ttc-36, ttc-37, ttc-7, ttll-15,
ttll-9, ttm-1, ttm-5, ttr-15, ttr-16, ttr-17, ttr-18, ttr-2, ttr-23, ttr-24, ttr-25, ttr-26, ttr-3, ttr-32, ttr-36, ttr-37, ttr-40, ttr-41, ttr-44, ttr-45, ttr-46, ttr-47, ttr-48, ttr-49, ttr-5,
ttr-59, ttr-6, ttr-8, tts-1, ttx-7, tub-2, tufm-1, tufm-2, twf-2, twk-10, twk-13, twk-17, twk-24, twk-26, twk-33, twk-39, twk-43, twk-45, twk-5, txbp-3, txdc-12.2, txdc-9, txt-13, txt-14, txt-18,
txt-19, txt-4, txt-5, tyr-3, uaf-2, uba-1, uba-2, uba-5, ubc-12, ubc-20, ubc-25, ubc-3, ubc-6, ubc-7, ubc-9, ubh-4, ubl-5, ubq-1, ubq-2, ubql-1, ubr-1, ubr-4, ubxn-1, ubxn-2, ubxn-3,
ubxn-6, ucr-1, ucr-2.1, ucr-2.2, uda-1, uev-1, ufbp-1, ufc-1, ufd-1, ufd-2, ufd-3, ufm-1, uggt-1, uggt-2, ugt-1, ugt-11, ugt-12, ugt-17, ugt-19, ugt-20, ugt-22, ugt-23, ugt-26, ugt-28, ugt-33,
ugt-39, ugt-40, ugt-41, ugt-44, ugt-46, ugt-47, ugt-48, ugt-49, ugt-5, ugt-50, ugt-51, ugt-52, ugt-53, ugt-54, ugt-58, ugt-6, ugt-61, ugt-62, ugt-63, ugt-64, ugt-8, ugt-9, ugtp-1, uig-1, ulp-2,
ulp-4, umps-1, unc-104, unc-105, unc-108, unc-11, unc-112, unc-115, unc-116, unc-119, unc-120, unc-132, unc-14, unc-15, unc-16, unc-18, unc-22, unc-23, unc-26, unc-27, unc-29, unc-33, unc-37, unc-40, unc-43,
unc-44, unc-49, unc-50, unc-52, unc-54, unc-58, unc-59, unc-60, unc-69, unc-7, unc-70, unc-73, unc-76, unc-77, unc-78, unc-84, unc-87, unc-89, unc-94, unc-97, unc-98, uncp-18, unk-1, upb-1, uri-1,
urm-1, use-1, usp-14, usp-3, usp-33, usp-39, usp-4, usp-46, usp-48, usp-5, usp28, utp-20, uvs-1, vab-10, vab-19, vamp-8, vang-1, vars-1, vav-1, VB0395L.1, vbh-1, VC5.2, vdac-1, vem-1, ver-3,
ver-4, VF13D12L.3, VF15C11L.1, vgln-1, vha-1, vha-12, vha-13, vha-14, vha-15, vha-2, vha-3, vha-6, vha-8, vha-9, vhp-1, vig-1, viro-2, vit-2, vnut-1, vpat-1, vpr-1, vps-13A, vps-13D, vps-20, vps-24,
vps-25, vps-26, vps-28, vps-32.1, vps-33.1, vps-33.2, vps-35, vps-36, vps-37, vps-4, vps-41, vps-51, vps-54, vps-60, vps-72, vrp-1, VT21B10L.1, vtip-1, VW02B12L.2, VW02B12L.t1, VW02B12L.t2, vwa-8, W01A11.1, W01A11.11, W01A11.17,
W01A11.7, W01A8.2, W01A8.8, W01C8.13, W01C8.5, W01C9.6, W01D2.3, W01D2.7, W01D2.8, W01D2.9, W01G7.4, W01H2.11, W02A2.9, W02B3.3, W02B8.11, W02B8.12, W02C12.2, W02C12.4, W02D7.11, W02D9.2, W02F12.10, W02F12.2, W02F12.4, W02F12.8, W02G9.7,
W02G9.9, W02G9.t1, W02G9.t2, W02H3.t1, W02H5.11, W02H5.13, W02H5.17, W02H5.2, W03A5.2, W03C9.11, W03C9.5, W03C9.6, W03C9.9, W03C9.t1, W03D2.11, W03D8.2, W03F8.4, W03F9.1, W03G1.10, W03G1.2, W03G1.5, W03G11.11, W03G11.14, W03G11.16, W03G11.4,
W03G11.8, W03G11.t1, W03H9.2, W04A8.4, W04B5.3, W04B5.5, W04C9.2, W04C9.4, W04C9.6, W04D12.2, W04D2.10, W04D2.11, W04D2.12, W04D2.13, W04D2.14, W04D2.4, W04D2.7, W04G3.11, W04G3.13, W04G3.15, W04G3.5, W05B2.8, W05B5.1, W05F2.3, W05F2.6,
W05H12.4, W05H7.1, W06A7.10, W06A7.11, W06A7.12, W06A7.6, W06A7.8, W06B11.7, W06B11.9, W06D4.3, W06F12.2, W06F12.5, W06F12.8, W06G6.17, W06G6.18, W06G6.19, W06G6.20, W06G6.t1, W06G6.t2, W06G6.t3, W06H8.10, W06H8.12, W06H8.14, W06H8.15, W06H8.16,
W06H8.17, W06H8.2, W06H8.4, W06H8.5, W06H8.6, W06H8.9, W07A12.8, W07E11.1, W07E11.7, W07G1.25, W07G4.11, W07G4.5, W07G4.8, W08A12.2, W08A12.3, W08E12.7, W08E12.9, W08F4.18, W08G11.6, W09B12.2, W09B6.4, W09C2.10, W09C5.1, W09C5.9, W09D10.4,
W09D10.5, W09D6.10, W09D6.5, W09D6.t1, W09D6.t2, W09G10.t1, W09G10.t3, W09G12.9, W09G3.6, W09H1.7, W10C8.12, W10C8.13, W10C8.16, W10C8.6, W10C8.9, W10G11.t1, W10G11.t2, wac-1.1, wago-4, wah-1, wapl-1, WBGene00007069, WBGene00014038, WBGene00015275, WBGene00016041,
WBGene00016042, WBGene00016275, WBGene00018183, WBGene00018927, WBGene00019083, WBGene00019359, WBGene00020681, WBGene00021803, WBGene00195249, wbp-11, wbp-4, wdfy-2, wdr-23, wdr-46, wdr-48, wdr-5.2, wdr-62, wdr-83, wee-1.3, wht-1, wht-2, wht-3, wht-7, wip-1, wrk-1,
wrm-1, wrt-3, wrt-7, wshc-2, wshc-4, wts-1, wve-1, wwp-1, xbp-1, xbx-3, xbx-6, xbx-9, xdh-1, xnd-1, xnp-1, xpa-1, xpo-1, xpo-3, xpo-7, xrep-4, xtr-1, Y102A11A.1, Y102A11A.15, Y102A11A.3, Y102A11A.9,
Y102A5C.41, Y104H12A.t1, Y104H12D.2, Y105C5A.1268, Y105C5A.1272, Y105C5A.1277, Y105C5A.1278, Y105C5A.13, Y105C5A.14, Y105C5A.15, Y105C5A.24, Y105C5A.30, Y105C5A.8, Y105C5A.t2, Y105C5B.1415, Y105C5B.1419, Y105C5B.19, Y105C5B.9, Y105C5B.t1, Y105C5B.t2, Y105C5B.t3, Y105C5B.t4, Y105E8A.20, Y105E8B.7, Y106G6A.7,
Y106G6C.1, Y106G6D.5, Y106G6D.8, Y106G6E.7, Y106G6H.16, Y106G6H.6, Y108G3AL.8, Y108G3AL.9, Y110A7A.21, Y110A7A.24, Y111B2A.12, Y111B2A.32, Y111B2A.33, Y111B2A.34, Y113G7A.13, Y113G7B.12, Y113G7B.26, Y116A8C.50, Y116A8C.9, Y116F11A.8, Y116F11A.9, Y116F11A.t1, Y116F11B.6, Y119C1A.1, Y119C1B.10,
Y119C1B.13, Y119D3B.12, Y119D3B.21, Y119D3B.23, Y11D7A.10, Y12A6A.1, Y14H12A.1, Y14H12A.4, Y15E3A.11, Y15E3A.12, Y15E3A.13, Y15E3A.15, Y15E3A.5, Y15E3A.7, Y15E3A.8, Y17D7B.10, Y17D7B.4, Y17D7B.7, Y17D7C.3, Y17G7B.12, Y17G7B.24, Y17G7B.25, Y17G7B.8, Y17G9B.5, Y18D10A.22,
Y18D10A.3, Y18D10A.4, Y18H1A.11, Y18H1A.16, Y18H1A.9, Y20C6A.1, Y22D7AL.10, Y22D7AL.6, Y22D7AL.t3, Y22D7AR.2, Y22D7AR.6, Y22D7AR.t1, Y22F5A.10, Y23H5B.10, Y23H5B.7, Y24D9A.10, Y24D9A.6, Y24D9A.7, Y24D9A.9, Y24F12A.1, Y25C1A.13, Y25C1A.8, Y25C1A.t1, Y25C1A.t2, Y2H9A.4,
Y32B12A.5, Y32B12B.2, Y32B12C.1, Y32B12C.5, Y32F6B.1, Y32F6B.6, Y32F6B.7, Y32F6B.8, Y32H12A.8, Y34B4A.10, Y34B4A.12, Y34B4A.13, Y34B4A.14, Y34B4A.15, Y34B4A.2, Y34B4A.7, Y34D9A.8, Y37A1A.4, Y37A1B.330, Y37A1B.331, Y37A1B.332, Y37A1B.333, Y37A1B.334, Y37A1B.335, Y37A1B.336,
Y37A1B.337, Y37A1B.7, Y37A1B.t1, Y37B11A.3, Y37B11A.5, Y37D8A.2, Y37D8A.4, Y37E11AM.2, Y37E11AM.3, Y37E11B.10, Y37E11C.3, Y37E3.20, Y37E3.21, Y37E3.22, Y37E3.27, Y37E3.29, Y37F4.11, Y37F4.7, Y37H9A.5, Y38A10A.10, Y38A10A.7, Y38A10A.8, Y38C1AA.1, Y38C1AA.16, Y38C1AA.6,
Y38C1BA.1, Y38C1BA.5, Y38E10A.22, Y38E10A.24, Y38E10A.31, Y38E10A.t1, Y38F2AL.10, Y38F2AL.12, Y38F2AL.8, Y38F2AR.12, Y38F2AR.14, Y38F2AR.16, Y38H6C.24, Y38H6C.9, Y39A1A.10, Y39A1A.21, Y39A1A.22, Y39A1A.28, Y39A1A.29, Y39A1A.t1, Y39A3CL.7, Y39B6A.3, Y39B6A.37, Y39B6A.41, Y39B6A.43,
Y39B6A.5, Y39B6A.70, Y39B6A.71, Y39B6A.t9, Y39E4B.6, Y39G10AR.11, Y39G10AR.24, Y39G10AR.26, Y39G10AR.30, Y39G10AR.9, Y39G8B.1, Y39G8B.12, Y39G8B.2, Y39G8B.9, Y40A1A.2, Y40B1A.5, Y40B1A.6, Y40C5A.16, Y40C5A.17, Y40C5A.20, Y40C5A.21, Y40C7B.4, Y40H7A.11, Y40H7A.308, Y40H7A.309,
Y40H7A.310, Y40H7A.t2, Y41C4A.11, Y41C4A.23, Y41C4A.24, Y41C4A.27, Y41C4A.9, Y41D4A.4, Y41D4A.6, Y41D4A.7, Y41D4B.17, Y41D4B.25, Y41D4B.4, Y41E3.1, Y41E3.459, Y41E3.7, Y41E3.8, Y41G9A.10, Y41G9A.5, Y42A5A.12, Y42G9A.3, Y42H9AR.4, Y42H9B.10, Y42H9B.7, Y42H9B.9,
Y43C5A.2, Y43D4A.5, Y43D4A.t1, Y43D4A.t2, Y43E12A.4, Y43E12A.6, Y43F4A.5, Y43F4A.6, Y43F4A.t2, Y43F4B.10, Y43F8B.1, Y43F8B.13, Y43F8B.14, Y43F8B.2, Y43F8C.22, Y43F8C.3, Y43F8C.7, Y43F8C.t6, Y43F8C.t8, Y44A6C.3, Y44A6C.4, Y44A6D.5, Y44E3A.1, Y45F10D.7, Y45G12B.2,
Y45G12C.1, Y45G5AM.11, Y45G5AM.9, Y46E12BL.2, Y46E12BL.9, Y46E12BM.1, Y46E12BR.2, Y46G5A.15, Y46G5A.18, Y46G5A.20, Y46G5A.36, Y46G5A.40, Y46G5A.45, Y46G5A.t1, Y46H3D.9, Y47D3A.1, Y47D3A.14, Y47D3A.20, Y47D3A.33, Y47D3B.15, Y47D3B.16, Y47D3B.20, Y47D3B.23, Y47D3B.24, Y47G6A.22,
Y47G6A.3, Y47G6A.5, Y47G7B.2, Y47H9C.14, Y48A6B.14, Y48A6B.3, Y48A6C.4, Y48B6A.18, Y48B6A.21, Y48B6A.23, Y48C3A.20, Y48C3A.25, Y48G1C.6, Y48G1C.8, Y48G8AL.13, Y48G8AL.17, Y48G8AL.18, Y48G8AL.19, Y49A10A.2, Y49A3A.6, Y49E10.16, Y49E10.18, Y49E10.21, Y49E10.5, Y49F6B.2,
Y49F6B.8, Y49F6C.8, Y49G5B.1, Y49G5B.6, Y4C6B.1, Y4C6B.3, Y4C6B.7, Y4C6B.99, Y4C6B.t1, Y4C6B.t2, Y50D4C.10, Y50D4C.5, Y50D4C.9, Y50D7A.8, Y51A2D.13, Y51A2D.28, Y51B9A.9, Y51F10.7, Y51H4A.25, Y51H4A.939, Y51H4A.t4, Y51H7BR.4, Y51H7BR.9, Y51H7BR.t1, Y51H7C.3,
Y51H7C.7, Y52B11A.10, Y52B11A.16, Y52B11A.20, Y52B11A.3, Y53C10A.1, Y53C10A.6, Y53C12A.12, Y53C12A.3, Y53C12A.t1, Y53C12B.1, Y53C12B.7, Y53F4B.11, Y53F4B.38, Y53F4B.39, Y53F4B.47, Y53F4B.48, Y53F4B.54, Y53F4B.9, Y53G8AL.3, Y53G8AM.8, Y53G8AR.10, Y53G8B.1, Y53G8B.2, Y53G8B.3,
Y53G8B.t4, Y53G8B.t5, Y53G8B.t9, Y53H1A.2, Y53H1B.2, Y54E10A.10, Y54E10A.25, Y54E10A.26, Y54E10A.27, Y54E10A.29, Y54E10BR.2, Y54E5A.8, Y54E5B.6, Y54F10AM.6, Y54F10AM.8, Y54F10BM.9, Y54G11A.17, Y54G11A.2, Y54G11A.7, Y54G2A.18, Y54G2A.26, Y54G2A.28, Y54G2A.40, Y54G2A.45, Y54G2A.49,
Y54G2A.52, Y54G2A.58, Y54G2A.66, Y54G2A.68, Y54G2A.70, Y54G2A.76, Y54G2A.t2, Y54G2A.t4, Y54G9A.13, Y54G9A.15, Y54G9A.17, Y55B1AR.2, Y55B1BL.1, Y55B1BR.7, Y55D5A.3, Y55F3AM.9, Y55F3AR.2, Y55F3BR.1, Y55F3BR.11, Y55F3BR.17, Y55F3BR.18, Y55F3BR.9, Y56A3A.31, Y56A3A.33, Y56A3A.37,
Y56A3A.38, Y56A3A.6, Y56A3A.7, Y57A10A.14, Y57A10A.38, Y57A10A.40, Y57A10C.t1, Y57E12AL.1, Y57E12AL.6, Y57E12B.8, Y57G11C.1135, Y57G11C.1146, Y57G11C.22, Y57G11C.3, Y57G11C.33, Y57G11C.5, Y57G11C.t1, Y57G7A.1, Y58A7A.11, Y58A7A.3, Y58A7A.5, Y59A8B.12, Y59A8B.24, Y59A8B.37, Y59C2A.3,
Y59E1B.5, Y59E1B.t2, Y59E9AL.36, Y5F2A.3, Y60A3A.24, Y60A3A.25, Y61A9LA.1, Y62E10A.13, Y62E10A.20, Y62F5A.12, Y62H9A.15, Y65A5A.1, Y65A5A.25, Y65A5A.26, Y65A5A.t1, Y65A5A.t2, Y65A5A.t3, Y65A5A.t4, Y65B4A.8, Y65B4BR.10, Y66A7A.7, Y66D12A.21, Y66D12A.24, Y66D12A.28, Y66D12A.29,
Y66D12A.t1, Y66H1A.5, Y67A10A.14, Y67D2.2, Y67D8A.6, Y67D8A.7, Y67D8A.9, Y67D8C.15, Y68A4B.3, Y69A2AR.18, Y69A2AR.28, Y69A2AR.37, Y69A2AR.38, Y69A2AR.39, Y69A2AR.41, Y69A2AR.t2, Y69A2AR.t3, Y69E1A.11, Y69E1A.12, Y69E1A.5, Y69E1A.9, Y69H2.9, Y6E2A.4, Y6G8.2, Y6G8.6,
Y6G8.9, Y70C5A.3, Y70C5A.5, Y71A12B.30, Y71A12B.31, Y71D11A.7, Y71F9AL.10, Y71F9AL.19, Y71F9AL.21, Y71F9AL.9, Y71F9AM.7, Y71F9AR.2, Y71F9B.1, Y71F9B.6, Y71F9B.9, Y71G12A.4, Y71G12B.13, Y71G12B.2, Y71G12B.30, Y71G12B.31, Y71G12B.32, Y71G12B.35, Y71G12B.37, Y71G12B.41, Y71H10A.3,
Y71H10A.4, Y71H2AM.11, Y71H2AM.20, Y71H2AM.3, Y71H2AM.6, Y71H2B.8, Y71H9A.9, Y73B3A.23, Y73B6A.1, Y73B6BL.282, Y73B6BL.283, Y73B6BL.284, Y73B6BL.286, Y73B6BL.29, Y73B6BL.31, Y73B6BL.t1, Y73C8B.3, Y73C8B.9, Y73E7A.1, Y73F8A.1160, Y73F8A.1162, Y73F8A.1165, Y73F8A.12, Y73F8A.13, Y73F8A.t1,
Y74C9A.6, Y75B12B.11, Y75B12B.12, Y75B12B.16, Y75B7AL.5, Y75B7AL.9, Y75B8A.23, Y75B8A.28, Y75B8A.31, Y75B8A.32, Y75B8A.34, Y75B8A.41, Y76A2B.8, Y76A2B.9, Y76B12C.6, Y77E11A.18, Y77E11A.7, Y7A5A.1, Y7A5A.13, Y7A5A.14, Y7A5A.16, Y7A5A.2, Y7A5A.7, Y7A5A.t1, Y7A5A.t2,
Y7A5A.t3, Y7A5A.t4, Y7A5A.t5, Y7A9C.1, Y7A9D.62, Y7A9D.63, Y7A9D.65, Y7A9D.66, Y7A9D.t2, Y7A9D.t3, Y81G3A.1, Y82E9BL.12, Y82E9BR.27, Y82E9BR.3, Y82E9BR.30, Y82E9BR.5, Y82E9BR.t1, Y87G2A.1, Y87G2A.16, Y87G2A.18, Y87G2A.2, Y87G2A.25, Y92H12A.8, Y92H12A.t1, Y92H12BM.1,
Y92H12BR.2, Y92H12BR.3, Y94H6A.3, Y94H6A.5, Y95B8A.13, Y95B8A.6, Y95B8A.t1, Y97E10AL.4, Y97E10AM.3, Y97E10AR.1, Y97E10AR.2, Y97E10AR.3, Y97E10AR.6, Y97E10C.1, Y97E10C.t1, Y9C9A.111, Y9C9A.16, yap-1, yju-2, ymel-1, zak-1, ZC13.1, ZC13.11, ZC190.12, ZC190.13,
ZC196.2, ZC196.4, ZC204.14, ZC239.14, ZC239.15, ZC239.16, ZC239.5, ZC239.6, ZC250.9, ZC262.2, ZC308.5, ZC308.6, ZC328.3, ZC334.12, ZC334.17, ZC373.5, ZC373.8, ZC395.12, ZC395.5, ZC404.17, ZC410.9, ZC412.12, ZC412.13, ZC412.15, ZC412.5,
ZC412.t1, ZC412.t2, ZC416.2, ZC434.4, ZC443.3, ZC443.8, ZC449.1, ZC449.10, ZC449.2, ZC449.7, ZC449.t1, ZC455.14, ZC455.t1, ZC47.8, ZC477.15, ZC477.3, ZC477.4, ZC504.11, ZC504.13, ZC504.15, ZC504.7, ZC504.9, ZC506.1, ZC513.15, ZC513.7,
ZC518.6, ZC518.8, ZC64.17, ZC64.5, ZC64.7, ZC64.8, ZC8.6, ZC8.7, zfp-1, zfp-3, zhit-3, zif-1, zig-9, zip-1, zip-10, zip-11, zip-12, zip-2, zip-3, zip-4, zip-5, zip-9, zipt-11, zipt-2.3, zipt-7.2,
zipt-9, ZK1010.10, ZK1037.6, ZK1055.5, ZK1055.7, ZK1058.9, ZK1067.10, ZK1067.t1, ZK1098.13, ZK1098.2, ZK1098.3, ZK112.4, ZK1127.5, ZK1128.10, ZK1128.7, ZK1128.9, ZK1236.1, ZK1240.1, ZK1240.2, ZK1240.6, ZK1240.8, ZK1248.15, ZK1248.17, ZK1248.19, ZK1248.21,
ZK1251.14, ZK1251.15, ZK1251.3, ZK1290.14, ZK1290.22, ZK1290.5, ZK1307.1, ZK1307.8, ZK131.14, ZK1320.11, ZK1320.2, ZK1320.3, ZK1320.9, ZK1321.4, ZK1321.5, ZK154.1, ZK154.4, ZK154.5, ZK154.6, ZK154.8, ZK154.t3, ZK154.t4, ZK154.t5, ZK180.14, ZK180.15,
ZK180.6, ZK20.10, ZK20.8, ZK20.9, ZK228.3, ZK228.t1, ZK262.17, ZK262.t1, ZK265.10, ZK265.11, ZK285.2, ZK287.12, ZK287.7, ZK287.9, ZK355.2, ZK377.13, ZK381.46, ZK381.55, ZK381.56, ZK40.3, ZK40.6, ZK40.7, ZK418.7, ZK470.11, ZK470.2,
ZK470.4, ZK470.9, ZK484.10, ZK484.11, ZK484.6, ZK484.9, ZK507.t1, ZK512.15, ZK512.2, ZK512.4, ZK512.8, ZK524.4, ZK546.2, ZK546.20, ZK563.8, ZK563.t1, ZK593.13, ZK593.14, ZK593.2, ZK593.3, ZK596.2, ZK6.8, ZK617.10, ZK617.13, ZK617.14,
ZK617.18, ZK617.23, ZK617.7, ZK617.8, ZK617.t1, ZK622.1, ZK622.4, ZK622.6, ZK622.8, ZK622.t1, ZK632.10, ZK632.11, ZK632.15, ZK632.16, ZK632.4, ZK632.9, ZK637.12, ZK637.14, ZK643.2, ZK643.5, ZK643.9, ZK666.11, ZK666.15, ZK669.5, ZK673.1,
ZK673.2, ZK673.4, ZK678.11, ZK678.t1, ZK678.t2, ZK678.t5, ZK682.10, ZK682.9, ZK688.10, ZK688.5, ZK688.7, ZK697.16, ZK721.6, ZK742.3, ZK742.4, ZK742.8, ZK757.7, ZK783.7, ZK783.8, ZK783.t1, ZK792.10, ZK809.8, ZK816.3, ZK816.8, ZK816.9,
ZK822.10, ZK822.9, ZK822.t1, ZK829.13, ZK829.7, ZK84.14, ZK856.5, ZK856.7, ZK858.10, ZK858.6, ZK867.11, ZK867.15, ZK867.17, ZK867.18, ZK867.19, ZK867.20, ZK867.21, ZK867.22, ZK867.23, ZK867.4, ZK867.5, ZK867.6, ZK867.9, ZK892.3, ZK896.3,
ZK896.5, ZK899.1, ZK899.10, ZK899.2, ZK899.9, ZK899.t1, ZK909.3, ZK909.7, ZK930.13, ZK945.12, ZK945.13, ZK970.10, ZK970.11, ZK973.1, ZK973.11, ZK973.19, ZK973.8, ZK993.5, ZK994.11, ZK994.7, ZK994.9, ZK994.t2, ZK994.t3, zmp-1, zmp-3,
zmp-6, znf-207, znf-598, znf-782, znfx-1, zoo-1, ztf-13, ztf-14, ztf-17, ztf-18, ztf-23, ztf-27, ztf-3, ztf-7, ztf-9, zwl-1, zyg-1, zyg-11, zyg-8, zyx-1, zzz-1
